# HS822T

Organism: Homo sapiens
Source: Harmonizome dataset CCLE Cell Line Gene CNV Profiles
Set type: cell line
Association: gene-cell line associations by copy number variation of gene across cell lines
Measurement: copy number variation by microarray

disease: Ewings sarcoma (Cell Line Ontology, CLO_0004140)

High copy number (4):
- GRAPL (GRB2 related adaptor protein like)
- LRRCC1 (leucine rich repeat and coiled-coil centrosomal protein 1)
- PRSS46P (serine protease 46, pseudogene)
- AIG1 (androgen induced 1)

Low copy number (18):
- MUC22 (mucin 22)
- AGAP3 (ArfGAP with GTPase domain, ankyrin repeat and PH domain 3)
- RORC (RAR related orphan receptor C)
- PLCD3 (phospholipase C delta 3)
- IRX4 (iroquois homeobox 4)
- NTRK2 (neurotrophic receptor tyrosine kinase 2)
- HS1BP3 (HCLS1 binding protein 3)
- SPATA31A1 (SPATA31 subfamily A member 1)
- VPS28 (VPS28 subunit of ESCRT-I)
- CTSE (cathepsin E)
- SHC2 (SHC adaptor protein 2)
- PDE9A (phosphodiesterase 9A)
- TONSL (tonsoku like, DNA repair protein)
- ZFTRAF1 (zinc finger TRAF-type and ring finger containing 1)
- CALHM1 (calcium homeostasis modulator 1)
- LCE1C (late cornified envelope 1C)
- AGAP1 (ArfGAP with GTPase domain, ankyrin repeat and PH domain 1)
- CALHM2 (calcium homeostasis modulator family member 2)
